# autosomal recessive nonsyndromic hearing loss 44

Organism: Homo sapiens
Source: GenCC gene-disease validity submissions

Genes (1):
- ADCY1 (adenylate cyclase 1): limited (unknown, Labcorp Genetics (formerly Invitae)) PMID:24482543; limited (autosomal recessive, PanelApp Australia) PMID:24482543

Identifier: MONDO:0012421
